cardiac jelly development
Rattus norvegicus, Gene Ontology annotations

The process whose specific outcome is the progression of cardiac jelly over time, from its formation to the mature structure. The cardiac jelly is an acellular gelatinous matrix secreted by the myocardium and plays a central role in the septation of the heart.

Identifier: GO:1905072
Synonyms: heart cardiac jelly development
Parent terms: is a tissue development; is a animal gross anatomical part developmental process; part of heart development
Aspect: biological process
Evidence codes: IEA electronic annotation; ISO sequence orthology

Genes annotated directly (3):
- Tbx2 (T-box transcription factor 2): involved in, IEA; ISO
- Bmp2 (bone morphogenetic protein 2): involved in, ISO
- Tbx3 (T-box transcription factor 3): involved in, IEA; ISO

Shown not to apply (3):
- Bmp4 (bone morphogenetic protein 4): involved in, ISO
- Eng (endoglin): involved in, ISO
- Gata5 (GATA binding protein 5): involved in, ISO
